Organism: Macaca mulatta
Source: Gene Ontology annotations
Aspect: biological process
Evidence codes: IEA electronic annotation

Genes annotated directly: involved in, IEA (7):
- CCND1 (cyclin D1)
- CCND2 (cyclin D2)
- CUL3 (cullin 3)
- KLHL18 (kelch like family member 18)
- RRM2 (ribonucleotide reductase regulatory subunit M2)
- RRM2B (ribonucleotide reductase regulatory TP53 inducible subunit M2B)
- TIGAR (TP53 induced glycolysis regulatory phosphatase)

Further genes annotated to more specific terms (54):
RDX, ADAMTS1, RAD51B, CCND3, FBXO5, NSMCE2, CDC7, MAD2L1BP, CDK4, MBLAC1, DBF4B, MTBP, CPSF3, KMT2E, RPTOR, SKA3, SASS6, CDC23, VPS4B, RAB11A, STOX1, STIL, FGF10, CDK1, CDC20,
RB1, LSM11, CDC25A, RGCC, CCNB1, ANAPC5, PLCB1, CDC25C, ANKRD17, CPAP, RCC2, RAD51C, PRAP1, DDX3X, CCNE1, CDC25B, PLK1, ADAM17, ANAPC11, ANAPC7, DTL, RRM1, CDC16, CCNE2, LSM10,
EIF4G1, TFDP1, AIF1, SKA1

GO term: positive regulation of mitotic cell cycle phase transition
Any process that activates or increases the frequency, rate or extent of mitotic cell cycle phase transition.
Identifier: GO:1901992
Synonyms: up regulation of mitotic cell cycle phase transition; up-regulation of mitotic cell cycle phase transition; upregulation of mitotic cell cycle phase transition
Parent terms: is a positive regulation of mitotic cell cycle; is a positive regulation of cell cycle phase transition; is a regulation of mitotic cell cycle phase transition
Regulates: positively regulates mitotic cell cycle phase transition
Child terms with annotated genes: positive regulation of G2/M transition of mitotic cell cycle (19); positive regulation of mitotic metaphase/anaphase transition (14); positive regulation of G1/S transition of mitotic cell cycle (28)
